ZNF181 (zinc finger protein 181)
Homo sapiens, ChEA3 tissue library, fibroblast

Content: genes co-expressed with the factor in samples of this tissue

Co-expressed genes (300):
RP11-591L14.2, SCGB1D4, TPRKBP1, RP11-97O12.3, MORN2, LYPLAL1, LY96, PPA2, SH3BGRL, UBLCP1, ITM2B, AADACP1, TGDS, TCEAL8, RP4-718P11.1, METTL5, RAP1B, LAMTOR3, ACTR6, HSPE1-MOB4, TMEM230, CCDC90B, TXNDC9, SUB1, KYAT3,
PPCS, PAIP2, UBE2D1, PCMTD2, TXNL1, RAB1A, CD164, PPP2R3C, ATP6V1C1, DDX53, SEPTIN7, ARF4, DCUN1D1, ISCA2P1, ARLN, CTD-3193K9.1, DCTN6, BCAT1, SCFD1, CAPZA2, SRP9, RIN2, RNFT1, SDCBP, CTAGE6,
FNTA, ATP5MK, TMEM243, RAB18, RP3-343K2.4, POGLUT1, ADAM32, RPL5P31, AC018880.2, DNAJB9, BCAS2, SEPTIN7P1, HSPE1P11, C5orf22, AP3S1, ZFAND6, C1orf56, CTBS, TCEAL9, RP11-405A12.1, GYPB, VPS26A, PSMA1, WTAP, CYP46A1,
SELENOF, COMMD10, GNG5, NIPSNAP3A, RP11-144G6.13, SRP14, C18orf32, MPC2, NDUFA5, PRPF18, TFPI, TPTE2P3, ABCA1, PPP1R2, ZNF770, RP11-113D6.10, RO60, TRPT1, NDUFAF4, RP11-445O16.2, ABCC6P1, RNFT1P2, GTF3C6, N4BP2L2, SLC38A6,
ZNF529, ABC14-864958H18.2, NUCB2, ZNF880, VRK2, CMC1, METTL25, OR2H2, UNC50, MDP1, RP3-329A5.1, GLRX2, MED21, ZFAND5, TRAPPC3L, SUMO1, AP002962.1, GGPS1, LINC03124, CCNG1, CTC-535M15.1, HNRNPH1, CNBP, RAB2A, AC009303.3,
ZBED11, RP11-391L3.5, KRCC1, RP11-1267H10.2, UBE2D3, IFT70B, OR2T3, TMCO1, ATG12, RP11-232A1.2, SCAF11, RP11-374M1.7, MEIS1, RP11-38O23.3, ZMYM5, TMEM167A, DPY30, RSL24D1P5, RPS24P1, NDUFC2, KRT10, FBXO15, SKP1, LECT2, ZNF442,
PHYH, RP11-555K2.2, PPP3CA, YWHAZ, PRKRA, CUL5, TFG, PTPRR, DNAH14, NGLY1, VAMP7, UBE2E3, UBE2Q2, PIBF1, WASHC3, RWDD2A, SMG1P5, ETFRF1, RWDD3, RAMAC, MSMO1, BLOC1S2, IQCK, OSTC, TSG101,
GYPA, GTF2A2, ACTR10, PSTK, CHMP5, ATP6AP2, SEC22B, TMEM35B, TMEM128, METTL23, CYB5R4, NDUFB3, KLHDC2, SETMAR, IGKV1OR10-1, ZNF564, S100PBP, KIAA1586, SPCS2, MRPL33, NUDT16L2P, PFN2, SCOC, SYF2, GIN1,
TIGAR, PPIAP24, DLD, CALM2, BNIP3L, IFNW1, MTCO1P51, CYCSP12, RP11-18B3.2, RP11-749H20.3, PNRC2, TSPAN6, TMEM126A, RNF170, CFHR2, RP1-181J22.1, GGNBP1, LAMTOR5, BET1, RP3-521E19.3, COMMD3, BLOC1S5-TXNDC5, TM9SF2, COX6C, EIF1B,
LAMP2, SSBP1, ANKRD20A19P, CH507-254M2.5, ATG3, TBPL1, EID1, ZNF271P, MAT2B, FAM114A2, CEP57, ZNF669, SNX3, ANAPC13, GABARAPL2, KIAA0825, SNX14, CRBN, RBIS, TAF9, FCRL5, TRMT10C, LSM5, MOB4, SYPL1,
PDCD4, NDUFC1, PSMA3, SF3B6, CHURC1, ARPC3, TRIAP1, TMOD1, SPACA5, FAP, MS4A6A, SAR1A, COA6, LXN, MRPS18C, PDP1, CIBAR1, CFAP57, MITD1, DSTN, IDSP1, ZNF706, DEFA7P, SNRPE, NXNL2,
TAF9P1, TAF9P2, BTBD10, GTF2B, HACD1, SKIC8, TMEM60, HSBP1, ANKRD49, COMMD6, SEC61G, NFU1, CDKL3, ZNF790, YPEL5, CTB-152G17.5, GOLT1B, HNRNPH2, DYNC2H1, ERLEC1, NDUFAB1, TMEM14C, ING4, OPHN1, TLK1
